Organism: Homo sapiens
Source: Enrichr library Jensen TISSUES (part 1 of 2)
Set type: genes or proteins expressed in a tissue or cell type
Resource: http://tissues.jensenlab.org/

Genes (4574):
61E3 A1CF A2M A6NFM0 AACS AADAC AADAT AAMDC AARS1 AARS2 AASDHPPT AATF ABAT ABCA13 ABCA5 ABCA8 ABCB1 ABCB9 ABCC1 ABCC3 ABCD3 ABCE1 ABHD11 ABHD14B ABHD17A
ABHD18 ABI3BP ABITRAM ABLIM1 ABRACL ABTB1 AC115618 ACAA1 ACAA2 ACACB ACADM ACADS ACADSB ACADVL ACAP1 ACAT1 ACAT2 ACIN1 ACLY ACO1 ACOT8 ACP1 ACSL5 ACTA2 ACTL8
ACTN1 ACTR10 ACTR1A ACTR1B ACTR2 ACTR3 ACVR2A ACY1 ACYP2 ADAM10 ADAM12 ADAM32 ADAM9 ADAMTS1 ADAMTS15 ADAMTS18 ADAMTS19 ADAMTS3 ADAMTSL3 ADAMTSL4 ADAR ADCK2 ADCY3 ADCY5 ADD1
ADD3 ADGRD2 ADGRF5 ADH4 ADH5 ADI1 ADIPOR1 ADIPOR2 ADIRF ADM ADNP ADO ADPGK ADRA2C ADRM1 ADSL AEBP1 AEBP2 AFAP1 AFF1 AFF4 AFG2A AFTPH AGAP3 AGL
AGO2 AGPAT1 AGPAT3 AGPAT5 AGR3 AGT AGTR1 AGXT2 AHCTF1 AHCY AHCYL1 AHNAK AHR AHSA1 AHSA2P AIG1 AIMP1 AIP AIRIM AK2 AK5 AK7 AKAP12 AKAP13 AKAP17A
AKAP8 AKAP8L AKIP1 AKIRIN1 AKIRIN2 AKR1A1 AKR1B1 AKR1E2 AKR7A2 AKT1 AKT3 AKTIP ALAD ALAS1 ALCAM ALDH18A1 ALDH1A1 ALDH2 ALDH3A2 ALDH6A1 ALDH7A1 ALDH9A1 ALG5 ALK ALKBH4
ALKBH5 ALPL ALS2CL AMD1 AMIGO2 AMMECR1 AMN AMPD2 AMZ2 ANAPC1 ANAPC11 ANAPC13 ANAPC15 ANAPC5 ANAPC7 ANGEL1 ANKAR ANKHD1 ANKRD10 ANKRD11 ANKRD13C ANKRD16 ANKRD2 ANKRD20A1 ANKRD24
ANKRD30B ANKRD31 ANKRD35 ANKRD36BP1 ANKRD40 ANKRD42 ANKS1A ANO8 ANP32A ANP32B ANP32E ANXA1 ANXA11 ANXA5 ANXA6 ANXA7 AOC3 AOX1 AP1B1 AP1S3 AP2A1 AP2B1 AP2M1 AP2S1 AP3B1
AP3D1 AP3S1 APBA2 APBB1 APC2 APEH APEX1 APLP2 APMAP APOBEC3G APOD APOE APOL1 APOL2 APOL3 APOO APP APRT AQP6 ARAP1 ARB2A ARC ARCN1 ARF1 ARF3
ARF4 ARF5 ARFGAP1 ARFGAP3 ARFGEF2 ARFGEF3 ARFIP2 ARFRP1 ARGLU1 ARHGAP1 ARHGAP10 ARHGAP17 ARHGAP18 ARHGAP21 ARHGAP22 ARHGAP26 ARHGAP33 ARHGAP35 ARHGAP4 ARHGAP42 ARHGAP45 ARHGDIB ARHGEF1 ARHGEF10 ARHGEF10L
ARHGEF12 ARHGEF17 ARHGEF2 ARHGEF25 ARHGEF4 ARHGEF6 ARID1A ARID5B ARK2C ARK2N ARL1 ARL13A ARL3 ARL4D ARL5A ARL6IP1 ARL6IP4 ARL6IP5 ARL8B ARMC5 ARMC6 ARMCX1 ARMCX2 ARMCX3 ARMCX6
ARPC1A ARPC2 ARPC3 ARPC4 ARPC5 ARPP19 ARRDC1 ARRDC1-AS1 ARSG ARSK ARTN ARV1 ARVCF AS3MT ASAH1 ASAP1 ASAP2 ASAP3 ASB8 ASH2L ASIC4 ASL ASMTL ASPH ASPHD1
ASS1 ASXL2 ATAT1 ATF3 ATF4 ATF5 ATG101 ATG12 ATG13 ATG2A ATG3 ATG4D ATG9A ATIC ATMIN ATOH8 ATOSA ATOSB ATOX1 ATP11B ATP13A3 ATP13A4 ATP1A1-AS1 ATP1B3 ATP2A1
ATP2A2 ATP2B4 ATP5F1A ATP5F1B ATP5F1D ATP5F1E ATP5IF1 ATP5MC2 ATP5MC3 ATP5MF ATP5MG ATP5MJ ATP5MK ATP5PB ATP5PD ATP5PF ATP5PO ATP6AP1 ATP6AP2 ATP6V0B ATP6V0C ATP6V0D1 ATP6V0E1 ATP6V1A ATP6V1B2
ATP6V1D ATP6V1F ATP6V1G1 ATP8A2 ATP8B4 ATP9A ATPAF1 ATRAID ATRN ATRNL1 ATXN10 ATXN2L ATXN7 AUP1 AVPI1 AWAT1 AZGP1 AZI2 B1H0U8 B2M B3GLCT B3GNT1 B3GNT4 B4GALT1 B4GALT4
B4GALT5 BABAM1 BABAM2 BACE1 BAG1 BAG3 BAG6 BAHD1 BAIAP2 BAIAP2L1 BAMBI BANF1 BAP1 BASP1 BAZ1B BAZ2A BBC3 BBLN BBS1 BBS2 BBX BCAP31 BCAS2 BCAT2 BCCIP
BCKDHA BCL11A BCL2 BCL2L1 BCL2L13 BCL7B BCL7C BCLAF1 BCOR BCR BDH2 BECN1 BEND5 BEX1 BEX3 BEX4 BHLHE40 BICRA BIN1 BIRC2 BIRC6 BIVM BLCAP BLOC1S1 BLOC1S6
BLTP1 BLTP2 BLTP3B BLVRB BLZF1 BMAL1 BMI1 BMP1 BMP6 BMP7 BNC2 BNIP2 BNIP3L BOC BOK BORCS6 BPNT2 BRD2 BRD3 BRD4 BRD9 BRI3 BRMS1L BROX BRPF1
BRWD3 BSDC1 BSG BST2 BTAF1 BTBD1 BTBD16 BTBD2 BTBD6 BTBD7 BTF3L4 BTG1 BTG2 BTN3A1 BTN3A3 BTNL3 BUB3 BUD31 BZW1 BZW2 C11ORF48 C11orf58 C11orf68 C12orf57 C12orf76
C14orf39 C15orf61 C16orf78 C17orf75 C19orf53 C1D C1GALT1 C1orf122 C1orf198 C1orf35 C1orf52 C1orf56 C1orf87 C1QA C1QB C1QBP C1QL1 C1QTNF6 C1R C1RL C1S C2CD2 C2CD2L C2orf69 C3
C3orf18 C5orf15 C5orf24 C6ORF50 C6orf62 C7 C8orf33 C9orf85 CA14 CABIN1 CABP1 CACNA2D2 CACYBP CADM1 CAGE1 CALCOCO1 CALCOCO2 CALD1 CALM1 CALM2 CALM3 CALR CALU CAMK1 CAMK2G
CAMK2N1 CAMK2N2 CAMKK2 CAMLG CAMTA1 CANT1 CANX CAP1 CAPN1 CAPN12 CAPN2 CAPNS1 CAPRIN1 CAPS2 CAPZA1 CAPZA2 CAPZB CARD14 CARHSP1 CARM1 CARMIL2 CARMIL3 CARS1 CARTPT CASC3
CASD1 CASK CASP8 CASP9 CAST CASZ1 CAT CATSPERZ CAVIN1 CAVIN3 CBR1 CBX2 CBX3 CBX5 CBX6 CBX7 CCAR1 CCAR2 CCDC110 CCDC117 CCDC120 CCDC125 CCDC148 CCDC154 CCDC157
CCDC18 CCDC186 CCDC198 CCDC25 CCDC28A CCDC50 CCDC62 CCDC69 CCDC71 CCDC73 CCDC8 CCDC83 CCDC85A CCDC85B CCDC9 CCDC90B CCDC92 CCER1 CCL2 CCN1 CCN3 CCNC CCND2 CCND3 CCNDBP1
CCNG1 CCNH CCNI CCNL1 CCNP CCNQ CCNT2 CCNY CCS CCT2 CCT3 CCT4 CCT5 CCT6A CCT7 CCT8 CD109 CD151 CD164 CD2 CD2BP2 CD44 CD46 CD47 CD52
CD53 CD55 CD59 CD6 CD63 CD68 CD72 CD74 CD81 CD83 CD9 CD99 CDAN1 CDC123 CDC14B CDC16 CDC20 CDC40 CDC42 CDC42BPA CDC42EP1 CDC42SE2 CDC50A CDH11 CDH13
CDH2 CDHR3 CDIPT CDK10 CDK11A CDK12 CDK2AP1 CDK2AP2 CDK5RAP3 CDKN1A CDKN1B CDKN1C CDRT15 CDRT4 CDV3 CEACAM19 CEBPB CEBPD CEBPZ CELF1 CELF3 CELF4 CEMP1 CEND1 CENPB
CENPBD1P CENPH CENPK CENPL CENPS-CORT CEP104 CEP128 CEP19 CEP20 CEP57L1 CEP85L CERKL CERS6 CES2 CETN3 CFAP298 CFAP300 CFAP36 CFAP410 CFAP43 CFAP45 CFAP53 CFAP58 CFAP97D1 CFB
CFD CFDP1 CFH CGAS CGGBP1 CHAC2 CHCHD3 CHCT1 CHD1 CHD1L CHD3 CHD4 CHD6 CHD8 CHGA CHGB CHID1 CHLSN CHMP1A CHMP2B CHMP4A CHMP4B CHMP5 CHMP7 CHORDC1
CHP1 CHPF CHPF2 CHPT1 CHRDL1 CHRNB2 CHST15 CHST9 CHURC1-FNTB CIAO2A CIAO2B CIAPIN1 CIC CIDEB CILK1 CIMIP2A CIMIP2C CIRBP CIZ1 CKAP4 CKAP5 CKB CKS2 CLASRP CLCN3
CLCN7 CLDN1 CLDN15 CLDN5 CLEC18C CLEC2B CLEC3B CLEC4F CLIC1 CLIC4 CLINT1 CLIP1 CLIP3 CLK1 CLK2 CLK3 CLNK CLNS1A CLPP CLPX CLSTN1 CLTA CLTC CLTCL1 CLTRN
CLU CLUH CMAS CMC2 CMC4 CMPK2 CMSS1 CMTM6 CMTR1 CNBP CNDP2 CNGB3 CNIH4 CNN3 CNOT1 CNOT2 CNOT7 CNOT9 CNP CNPPD1 CNPY2 CNPY3 CNPY4 CNST CNTN4
CNTNAP1 CNTRL COA4 COASY COBLL1 COG1 COG5 COG6 COG8 COL11A2 COL15A1 COL16A1 COL18A1 COL1A2 COL24A1 COL27A1 COL28A1 COL4A1 COL4A2 COL5A3 COL6A1 COL6A2 COLGALT1 COMMD2 COMMD3
COMMD4 COMMD7 COMP COPA COPB1 COPB2 COPE COPG1 COPRS COPS3 COPS5 COPS6 COPS8 COPS9 COPZ1 COQ10B COQ2 COQ5 COQ8B COQ9 CORO7-PAM16 COTL1 COX14 COX17 COX4I1
COX5A COX5B COX6A1 COX6B1 COX6C COX7A1 COX7A2 COX7A2L COX7B COX7C COX8A COXFA4 CPAP CPB1 CPE CPN2 CPSF2 CPSF7 CPT1A CPT1B CPTP CRACDL CRAT CRBN CRCP
CREB3L1 CREB3L2 CREB3L3 CREBL2 CREG1 CRELD2 CREM CRIP1 CRIPTO CRISPLD2 CRMP1 CROCC CROT CRTAC1 CRTC3 CRY2 CRYGD CRYL1 CS CSDC2 CSDE1 CSE1L CSF1 CSF1R CSGALNACT1
CSGALNACT2 CSK CSMD3 CSN2 CSNK1A1 CSNK1D CSNK1E CSNK1G2 CSNK2B CSPP1 CSRNP1 CSRP1 CST3 CSTB CSTF2 CSTF3 CSTPP1 CTBP1 CTBP2 CTDNEP1 CTDSP1 CTDSP2 CTH CTNNA1 CTNNAL1
CTNNB1 CTNNBL1 CTNND1 CTNS CTR9 CTSA CTSB CTSC CTSD CTSF CTSH CTSL CTTN CUBN CUEDC2 CUL1 CUL3 CUL5 CUTA CUX1 CWC22 CXADR CXCL8 CXCR2 CXCR4
CYB561D1 CYB5A CYB5B CYB5R3 CYB5R5 CYBC1 CYC1 CYCS CYFIP2 CYGB CYP11A1 CYP11B1 CYP11B2 CYP17A1 CYP21A2 CYP27A1 CYP2A13 CYP2A7 CYP3A5 CYP4F12 CYP4F2 CYP51A1 CYRIB CYSLTR2 CYSTM1
CYTH2 CZIB DAB1 DAB2 DACH1 DAD1 DAG1 DALRD3 DAP3 DAPK3 DARS1 DAW1 DAZAP1 DAZAP2 DBH DBP DCAF4L1 DCAF6 DCAF7 DCBLD1 DCDC2 DCLK3 DCN DCP2 DCTN2
DCTN3 DCTN5 DCTN6 DCTPP1 DDAH1 DDAH2 DDB1 DDB2 DDHD1 DDIT3 DDIT4 DDOST DDR1 DDR2 DDRGK1 DDX1 DDX17 DDX18 DDX19B DDX21 DDX24 DDX27 DDX39A DDX3X DDX3Y
DDX41 DDX42 DDX46 DDX47 DDX49 DDX5 DDX53 DDX54 DDX55 DDX56 DDX59 DECR1 DECR2 DEGS1 DEK DELE1 DENND2B DENND4B DENND4C DENND5A DENR DERL2 DEUP1 DEXI DFFA
DGAT2L6 DGCR2 DGCR6 DGKA DGKD DGKE DGUOK DHCR24 DHCR7 DHFR DHFR2 DHRS1 DHRS3 DHRS4 DHRS7 DHRSX DHX15 DHX16 DHX30 DHX32 DHX36 DHX40 DHX9 DIAPH1 DICER1
DIRC1 DKC1 DKK3 DLD DLG5 DLK1 DMGDH DMKN DMP1 DMRT2 DMRTB1 DMTN DMWD DNAAF2 DNAAF5 DNAH17 DNAH3 DNAH6 DNAI3 DNAJA1 DNAJA3 DNAJB1 DNAJB12 DNAJB6 DNAJB9
DNAJC12 DNAJC2 DNAJC25 DNAJC4 DNAJC8 DNASE1 DNM1 DNMBP DNTTIP1 DNTTIP2 DOCK1 DOCK11 DOCK3 DOCK7 DOCK9 DOHH DOK1 DPH1 DPM1 DPM3 DPP10 DPP7 DPP9 DPY19L4 DPY30
DPYSL2 DRAM2 DRAP1 DRC1 DRC2 DRC4 DRG1 DRG2 DSCR4 DSEL DSPP DST DSTN DTD2 DTNBP1 DTX4 DUOX2 DUS2 DUSP1 DUSP14 DUSP22 DUSP26 DUSP3 DUSP5 DUT
DVL1 DXO DYDC1 DYDC2 DYNC1H1 DYNC1I2 DYNC1LI1 DYNC1LI2 DYNC2I2 DYNC2LI1 DYNLL1 DYNLRB1 DYNLT1 DYNLT2 DYNLT3 DYSF E7EQL1 EAF1 EBAG9 EBP ECE1 ECH1 ECHS1 ECM2 ECPAS
ECSIT EDEM3 EDF1 EDIL3 EDRF1 EEA1 EEF1A2 EEF1B2 EEF1D EEF2 EEIG1 EFCAB13 EFCAB14 EFHD2 EFNA1 EFR3A EFTUD2 EGFL7 EGFL8 EGFLAM EGR1 EGR3 EGR4 EHD1 EHD2
EHD4 EI24 EIF1 EIF1AX EIF1B EIF2AK1 EIF2AK3 EIF2AK4 EIF2B2 EIF2B5 EIF2S1 EIF2S2 EIF3A EIF3B EIF3CL EIF3D EIF3E EIF3F EIF3G EIF3H EIF3I EIF3K EIF3L EIF3M EIF4A1
EIF4A2 EIF4A3 EIF4B EIF4E EIF4E2 EIF4EBP1 EIF4G1 EIF4G2 EIF4H EIF5 EIF5A EIF5B EIF6 ELAVL1 ELAVL3 ELMOD2 ELMOD3 ELOB ELOC ELOF1 ELOVL5 ELP1 ELP3 EMC2 EMC3
EMC7 EMD EME2 EMILIN2 EML2 EML4 EML6 EMP1 ENAH ENC1 ENGASE ENO1 ENOPH1 ENOSF1 ENSA ENTR1 ENTREP3 ENY2 EOLA1 EOMES EP300 EPAS1 EPB41L1 EPB41L2 EPB41L3
EPB41L5 EPHB3 EPHB4 EPHX1 EPM2AIP1 EPRS1 EPS15 ERAL1 ERAP1 ERCC1 ERCC3 ERF ERG28 ERGIC1 ERGIC3 ERH ERI1 ERLEC1 ERP29 ERP44 ERV3-1 ESCO2 ESD ESF1 ESPN
ESRRA ESYT1 ESYT2 ETF1 ETFA ETFB ETV2 ETV3 ETV5 ETV7 EVA1A EVPL EWSR1 EXOC3L2 EXOC4 EXOC6B EXOSC3 EXOSC7 EXOSC9 EZR F2RL2 F3 F5H5A5 F8A1 F8A2
FAAP20 FABP2 FABP4 FADS1 FADS2 FAF2 FAH FAHD2B FAIM FAM107B FAM111B FAM114A1 FAM120A FAM133A FAM138C FAM153B FAM156A FAM162B FAM168A FAM174A FAM174C FAM184A FAM193B FAM20B FAM222A
FAM222B FAM229B FAM32A FAM3D FAM43B FAM50A FAM53B FAM53C FAM81B FAM89B FAM8A1 FANCL FANK1 FARP1 FARSB FASN FASTK FAT1 FAT4 FAU FBH1 FBL FBRS FBXL12 FBXL14
FBXL3 FBXL5 FBXL7 FBXO16 FBXO21 FBXO34 FBXO7 FBXO8 FBXO9 FBXW11 FBXW8 FBXW9 FCF1 FCGBP FCGRT FDFT1 FDPS FDX1 FDXR FEM1C FERD3L FEZ1 FEZ2 FGD1 FGF21
FGF9 FGFR1 FHIT FHL1 FIBP FIG4 FIP1L1 FKBP15 FKBP1A FKBP1C FKBP2 FKBP3 FKBP4 FKBP8 FKBP9 FLII FLNA FLNB FLOT1 FLOT2 FLYWCH2 FMN1 FMO2 FMOD FMR1
FNBP1 FNBP1L FNBP4 FNDC3B FNDC4 FNTA FOLR1 FOLR2 FOLR3 FOS FOSB FOSL2 FOXA3 FOXH1 FOXJ1 FOXJ2 FOXK2 FOXN3 FOXO1 FOXO4 FOXP1 FPGS FRA10AC1 FRG1 FRMD5
FSCB FSCN1 FSD1L FSTL1 FSTL5 FTH1 FTO FUBP1 FUBP3 FUNDC1 FURIN FUS FUT3 FUT7 FUZ FXN FXR1 FXR2 FXYD3 FXYD6 FYB1 FYCO1 FYRD1 G0S2 G3BP1
G3BP2 G6PC3 G6PD GAB3 GAB4 GABARAP GABARAPL2 GABARAPL3 GABPB2 GABRR2 GADD45A GADD45B GADD45GIP1 GAK GALNT11 GALNT2 GALNTL5 GALNTL6 GANAB GAPVD1 GAR1 GAREM2 GARS1 GAS2 GAS2L1
GATA6 GATAD2B GATD3 GATM GBE1 GBP4 GBP7 GCA GCC2 GCN1 GCOM1 GCSH GDF11 GDI1 GDI2 GDPD1 GDPD2 GEM GEMIN2 GEMIN5 GET1 GET4 GFER GFOD1 GGA1
GGACT GGCT GGPS1 GH2 GHITM GIGYF2 GIMAP7 GINM1 GINS2 GIPC1 GIPC2 GIT1 GJA1 GKAP1 GLDN GLG1 GLI3 GLMP GLO1 GLOD4 GLP1R GLRX GLRX2 GLRX5 GLS2
GLT8D1 GLUD2 GLUL GMFB GMPS GNA11 GNA12 GNA14 GNAI2 GNAQ GNAS GNB1 GNG12 GNG4 GNG5 GNG5B GNGT1 GNL1 GNL3 GNPAT GNPDA1 GNPTG GNS GOLGA3 GOLGA5
GOLGA7 GOLM1 GOLM2 GOLPH3 GON7 GORASP2 GOT1 GOT2 GP1BA GP1BB GPAT4 GPATCH4 GPBP1 GPC5 GPD1L GPI GPN1 GPN3 GPR107 GPR153 GPR27 GPS1 GPX1 GPX3 GPX4
GRAMD2A GRAMD4 GRB10 GRB2 GRB7 GRHPR GRIK1 GRINA GRIPAP1 GRK6 GRM4 GRN GRPEL1 GRPEL2 GRTP1 GSE1 GSK3A GSN GSS GSTA1 GSTA4 GSTK1 GSTM3 GSTO1 GSTP1
GSTZ1 GTF2A2 GTF2E2 GTF2F1 GTF2F2 GTF2H5 GTF2I GTF3C1 GTF3C2 GTF3C4 GTPBP1 GTPBP4 GTPBP8 GTSF1L GUCA2A GUCY1A1 GUK1 GULP1 GUSB GYG1 GYPC H1-0 H1-8 H2AC21 H2AC25
H2AX H2AZ1 H2AZ2 H2BC26 H2BW2 H3-3A H3-3B H3-5 H3BLX2 H4C9 H6PD HACD2 HADH HADHA HADHB HAGH HAGHL HAMP HAT1 HAUS6 HAX1 HBG2 HCFC1 HCFC1R1 HCLS1
HDAC1 HDAC2 HDAC3 HDAC6 HDAC7 HDAC8 HDDC2 HDGFL1 HDHD5 HDLBP HEATR5A HEBP1 HEBP2 HECA HECTD1 HEG1 HELQ HEMGN HERC4 HERPUD1 HES1 HEXB HEXIM1 HGS HIF1A
HIGD1A HINT1 HIP1R HIPK1 HIPK2 HIVEP2 HK1 HLA-DMB HLA-DPB1 HLA-DQB1 HLA-DRA HLA-DRB1 HLA-DRB5 HLA-E HLA-F HLCS HLTF HMBOX1 HMGA1 HMGCL HMGCR HMGCS1 HMGN1 HMGN3 HMGN4
HMOX2 HMX1 HMX3 HNF1B HNRNPA0 HNRNPA2B1 HNRNPA3 HNRNPAB HNRNPC HNRNPD HNRNPDL HNRNPH1 HNRNPH2 HNRNPH3 HNRNPK HNRNPL HNRNPM HNRNPR HNRNPU HNRNPUL1 HNRNPUL2 HOPX HORMAD1 HOXA5 HOXB-AS3
HOXB3 HOXC13 HOXC6 HP HP1BP3 HPCAL1 HPS6 HRAS HRNR HS3ST2 HS6ST2 HSBP1 HSD17B11 HSD17B12 HSD17B4 HSD3B2 HSDL2 HSF2 HSF4 HSP90AA1 HSP90AB1 HSP90B1 HSPA12B HSPA1A HSPA1B
HSPA4 HSPA5 HSPA8 HSPA9 HSPB1 HSPB6 HSPBP1 HSPD1 HSPE1 HSPG2 HSPH1 HTATIP2 HTATSF1 HTR6 HTRA1 HTT HUWE1 HYOU1 IARS1 IARS2 IBA57 IBSP IBTK ICAM1 ICE1
ID1 ID2 IDH1 IDH3B IDI2 IER2 IER3 IER3IP1 IER5 IFFO1 IFI16 IFI30 IFI35 IFI6 IFITM1 IFNAR2 IFNGR1 IFNGR2 IFNK IFRD1 IFT57 IFT80 IFT81 IGBP1 IGF2
IGFBP4 IGFBP5 IGFBP6 IGFBP7 IGSF5 IGSF9 IK IKZF1 IL17RE IL18 IL18BP IL1R1 IL1RAP IL22RA2 IL33R IL36RN IL3RA IL6ST ILF3 ILK IMMP2L IMMT IMP3 IMP4 IMPA1
IMPACT INF2 INO80 INO80B INO80D INPP1 INPP5A INPP5E INSIG1 INSR INTS10 INTS3 INVS IP6K1 IPO13 IPO4 IPO5 IPO7 IPO9 IQCC IQGAP1 IQGAP2 IQGAP3 IQSEC1 IQSEC2
IRAK1 IRF2BP1 IRF2BPL IRF3 IRGQ IRS1 IRS2 IRX3 ISCA1 ISCU ISL2 ISOC1 ISY1 ITGA1 ITGA5 ITGA9 ITGAE ITGAL ITGAV ITGB1 ITGB4 ITGB7 ITIH2 ITIH5 ITM2B
ITM2C ITPA ITPK1 ITPRID2 ITPRIP IVNS1ABP IWS1 JADE1 JAM2 JCAD JCHAIN JMJD1C JMJD6 JOSD1 JPT1 JSRP1 JTB JUNB JUND KANSL1L KARS1 KAT2A KAT6A KAT8 KATNIP
KAZN KCMF1 KCNA6 KCNAB2 KCNC1 KCNG4 KCNH3 KCNH6 KCNJ15 KCNK3 KCNN4 KCNQ1 KCNS1 KCNT2 KCTD1 KCTD12 KCTD3 KCTD7 KDELR2 KDM1B KDM2A KDM3A KDM4A KDM4B KDM5C
KEAP1 KGD4 KHDRBS1 KHDRBS2 KHDRBS3 KHSRP KIAA0232 KIAA0319L KIAA0513 KIAA0930 KIAA1143 KIAA1586 KIAA1958 KIDINS220 KIF13A KIF1B KIF1C KIF21A KIF23 KIF27 KIF3B KIF5B KIFBP KIFC3 KIRREL2
KLC1 KLF10 KLF14 KLF16 KLF2 KLF4 KLF6 KLF9 KLHDC2 KLHDC3 KLHDC8B KLHL23 KLHL38 KLHL9 KLK1 KLK9 KMT2E KMT5C KPNA2 KPNA6 KPNB1 KRIT1 KRR1 KRT10 KRT31
KRT8 KRT81 KRT8P11 KRTAP3-2 KRTAP4-2 KTN1 KYAT3 LACTB LAMA1 LAMA2 LAMA5 LAMB1 LAMB4 LAMC2 LAMP1 LAMTOR1 LAMTOR5 LAP3 LAPTM4A LAPTM4B LAPTM5 LARP1 LARP1B LARP4 LARP7
LARS1 LAS1L LASP1 LAT2 LBX2 LCLAT1 LCMT1 LCN2 LCN8 LDB2 LDHA LDLR LEF1 LEMD2 LEMD3 LENG1 LENG8 LEPROT LGALS1 LGALS3 LGALS3BP LGALS9 LGR4 LHFPL2 LHFPL6
LHX8 LIF LILRA4 LIMCH1 LIME1 LIMS1 LIMS2 LIMS4 LIN28B LIN54 LIN7C LIPE LIPI LIPJ LIPM LITAF LMAN1L LMBR1L LMBRD1 LMNA LMNTD1 LMOD3 LMTK1 LMTK3 LOC101060037
LONP1 LONP2 LPP LRCH4 LRIG1 LRP1 LRP10 LRP11 LRP6 LRP8 LRPAP1 LRPPRC LRR1 LRRC2 LRRC37A2 LRRC37A3 LRRC39 LRRC47 LRRC4C LRRC58 LRRC59 LRRC61 LRRC7 LRRC8A LRRC8D
LRRCC1 LRRFIP1 LRRIQ1 LRRIQ3 LRRK2 LRSAM1 LSAMP LSG1 LSM1 LSM12 LSM3 LSM4 LSM5 LSM6 LSM7 LSMEM2 LSP1 LSR LSS LTA4H LTAP1 LTBR LUC7L3 LUM LUZP1
LVRN LXN LY6D LYL1 LYPLA1 LYSMD1 LYSMD4 LZIC LZTR1 LZTS3 MAB21L4 MACF1 MACROH2A1 MAEA MAFF MAGEA2 MAGED1 MAGED2 MAGEH1 MAGI3 MAGOH MAN1A1 MAN2A2 MAN2B2 MANF
MAP10 MAP1A MAP1B MAP1LC3B MAP1LC3B2 MAP1S MAP2K2 MAP2K3 MAP2K5 MAP3K1 MAP3K11 MAP3K12 MAP3K5 MAP3K8 MAP4 MAP7D1 MAPK12 MAPK1IP1L MAPK6 MAPK8IP1 MAPK8IP3 MAPKAPK2 MAPKAPK3 MAPKBP1 MAPRE1
MAPRE2 MAPRE3 MARCHF4 MARCHF6 MARK3 MARK4 MARS1 MARVELD3 MAST2 MAT2A MAT2B MATCAP2 MATR3 MAX MBD1 MBD3 MBD4 MBIP MBNL1 MBNL2 MBOAT7 MBTPS1 MCAM MCC MCCC1
MCCD1 MCF2 MCFD2 MCL1 MCM7 MCOLN3 MCRIP2 MCTP1 MDH1 MDH2 MDM4 MEA1 MEAF6 MED10 MED13 MED15 MED29 MED4 MED7 MEF2D MEGF9 MEIS1 MEIS2 MEPCE MEST
METAP1 METAP2 METTL14 METTL15 METTL21A METTL26 METTL3 METTL5 METTL9 MEX3C MFAP1 MFGE8 MFN2 MFRP MFSD2A MGARP MGAT1 MGAT4B MGLL MGP MGST1 MGST2 MGST3 MIB1 MICAL2
MICOS13 MICU1 MICU2 MIDN MIF MIIP MIMS2 MINAR1 MINDY3 MIPOL1 MIS18BP1 MISO1 MISP MITF MKNK1 MKNK2 MKRN1 MKRN2 MLEC MLF2 MLX MLXIPL MMADHC MMGT1 MMP14
MMP19 MMP2 MMP24 MMP25 MMS19 MND1 MNMIP1 MNT MOAP1 MOB1A MOB3B MOB4 MOBP MOGAT3 MON1A MON2 MORC2 MORF4L1 MORF4L2 MOSPD3 MPC1 MPC2 MPG MPHOSPH10 MPHOSPH6
MPP1 MPP3 MPPED1 MPST MPV17 MPV17L2 MR1 MRC2 MRE11 MRFAP1 MRFAP1L1 MRM2 MROH2B MRPL11 MRPL12 MRPL14 MRPL18 MRPL19 MRPL2 MRPL20 MRPL23 MRPL24 MRPL28 MRPL3 MRPL33

Gene set: Adrenal_cortex
